Organism: Homo sapiens
Source: LncTarD

Positively regulated targets (1):
- MIR143 (microRNA 143): Osteosarcoma, chemoresistance(-); PMID 32508321

Regulator (lncRNA or gene): lncRNA-SARCC
